diacylglycerol metabolic process
Danio rerio, Gene Ontology annotations

The chemical reactions and pathways involving diacylglycerol, a glyceride in which any two of the R groups (positions not specified) are acyl groups while the remaining R group can be either H or an alkyl group.

Identifier: GO:0046339
Synonyms: diacylglycerol metabolism; diglyceride metabolism
Parent terms: is a acylglycerol metabolic process
Child terms with annotated genes: diacylglycerol biosynthetic process (2); diacylglycerol catabolic process (1)
Aspect: biological process
Evidence codes: IBA biological aspect of ancestor

Genes annotated directly: involved in, IBA (5):
dgkaa, dgki, dgkza, dgkzb, si:dkey-172j4.3

Further genes annotated to more specific terms (3):
- daglb (diacylglycerol lipase, beta)
- mogat2 (monoacylglycerol O-acyltransferase 2)
- dgat2 (diacylglycerol O-acyltransferase 2)
